Organism: Homo sapiens
Source: Harmonizome dataset PFOCR Pathway Figure Associations 2023
Set type: pathway

Genes (7):
BCR, CAV1, CAV2, CAV3, CD38, PLN, PPID

Gene set: PMC3043094__F3
Identifying Consensus Disease Pathways in Parkinson's Disease Using an Integrative Systems Biology Approach (Pathway Figure Optical Character Recognition, )
Study: PMC3043094
Link: https://pfocr.wikipathways.org/figures/PMC3043094__F3.html
